Spermophilus pygmaeus: curated Gene Ontology annotations
Source: UniProt-GOA
Evidence codes: ISS sequence or structural similarity

mitochondrial inner membrane (cellular component, GO:0005743)
- MT-CYB (Cytochrome b): located in, ISS
